Organism: Homo sapiens
Source: TransmiR v3, ChIP-seq

Level 1: binding at a predicted promoter (166):
hsa-mir-3178 hsa-mir-4530 hsa-mir-99b hsa-mir-10396a hsa-mir-1302-3 hsa-mir-632 hsa-mir-4427 hsa-mir-4728 hsa-mir-10393 hsa-mir-1271 hsa-mir-6777 hsa-mir-4763 hsa-mir-4751 hsa-mir-10394 hsa-mir-24-1 hsa-mir-6077 hsa-mir-6789 hsa-mir-107 hsa-mir-3180-1 hsa-mir-1226 hsa-mir-3180-3 hsa-mir-4687 hsa-mir-1200 hsa-mir-6724-1 hsa-mir-3680-2
hsa-mir-1227 hsa-mir-6800 hsa-mir-4329 hsa-mir-10398 hsa-mir-2861 hsa-mir-5004 hsa-mir-5693 hsa-mir-6886 hsa-mir-339 hsa-mir-10401 hsa-mir-10396b hsa-mir-1302-10 hsa-mir-4797 hsa-mir-8075 hsa-mir-6516 hsa-mir-6129 hsa-mir-3960 hsa-mir-4706 hsa-mir-4478 hsa-mir-12130 hsa-mir-6796 hsa-mir-4733 hsa-mir-1470 hsa-mir-3188 hsa-mir-5787
hsa-mir-4667 hsa-mir-5194 hsa-mir-6511a-2 hsa-mir-4420 hsa-mir-4793 hsa-let-7b hsa-mir-4520-2 hsa-mir-16-1 hsa-mir-7703 hsa-mir-1225 hsa-mir-3180-4 hsa-mir-3692 hsa-mir-6754 hsa-mir-9903 hsa-mir-3180-5 hsa-mir-4486 hsa-mir-15a hsa-mir-7845 hsa-mir-23b hsa-mir-659 hsa-mir-6784 hsa-mir-10395 hsa-mir-7974 hsa-mir-3605 hsa-mir-4795
hsa-mir-29b-2 hsa-mir-3613 hsa-mir-3134 hsa-mir-5581 hsa-mir-3145 hsa-mir-10525 hsa-mir-3619 hsa-mir-4767 hsa-mir-625 hsa-mir-4665 hsa-mir-564 hsa-mir-29c hsa-mir-4746 hsa-mir-4697 hsa-mir-3913-1 hsa-mir-6871 hsa-mir-670 hsa-mir-6073 hsa-mir-1303 hsa-let-7a-3 hsa-mir-10400 hsa-mir-10392 hsa-mir-3183 hsa-mir-5696 hsa-mir-568
hsa-mir-30e hsa-mir-3688-2 hsa-mir-10523 hsa-mir-1180 hsa-mir-4757 hsa-let-7e hsa-mir-9-1 hsa-mir-6724-3 hsa-mir-26a-1 hsa-mir-5188 hsa-mir-6770-2 hsa-mir-125a hsa-mir-12126 hsa-mir-6859-2 hsa-mir-4747 hsa-mir-6788 hsa-mir-330 hsa-mir-3124 hsa-mir-1843 hsa-mir-1234 hsa-mir-563 hsa-mir-7112 hsa-mir-9718 hsa-mir-3143 hsa-mir-6797
hsa-mir-3648-1 hsa-mir-6810 hsa-mir-6773 hsa-mir-4672 hsa-mir-340 hsa-mir-12136 hsa-mir-5692c-2 hsa-mir-4660 hsa-mir-6724-4 hsa-mir-27b hsa-mir-3913-2 hsa-mir-12127 hsa-mir-1255b-2 hsa-mir-1179 hsa-mir-6081 hsa-mir-7-2 hsa-mir-4754 hsa-mir-6842 hsa-mir-639 hsa-mir-3678 hsa-mir-3661 hsa-mir-21 hsa-mir-6132 hsa-mir-4999 hsa-mir-146b
hsa-mir-129-2 hsa-mir-3180-2 hsa-mir-451b hsa-mir-6529 hsa-mir-9899 hsa-mir-6131 hsa-mir-4442 hsa-mir-3648-2 hsa-mir-7-3 hsa-mir-33b hsa-mir-4519 hsa-mir-219a-1 hsa-mir-30c-1 hsa-mir-1538 hsa-mir-4466 hsa-mir-6724-2

Level 2: binding at a promoter supported by high-throughput data (442):
hsa-mir-6758, hsa-mir-6862-1, hsa-mir-3179-1, hsa-mir-3127, hsa-mir-620, hsa-mir-6890, hsa-mir-3164, hsa-mir-7705, hsa-mir-6728, hsa-mir-4525, hsa-mir-6840, hsa-mir-4444-1, hsa-mir-6844, hsa-mir-5695, hsa-mir-6769a, hsa-mir-4800, hsa-mir-4775, hsa-mir-4724, hsa-mir-6833, hsa-mir-6735, hsa-mir-5697, hsa-mir-4479, hsa-mir-8055, hsa-mir-941-3, hsa-mir-4308,
hsa-mir-7704, hsa-mir-2116, hsa-mir-5047, hsa-mir-589, hsa-mir-3610, hsa-mir-3177, hsa-mir-933, hsa-mir-6731, hsa-mir-183, hsa-mir-761, hsa-mir-4441, hsa-mir-191, hsa-let-7g, hsa-mir-1266, hsa-mir-3115, hsa-mir-4779, hsa-mir-4720, hsa-mir-6879, hsa-mir-1825, hsa-mir-6070, hsa-mir-30c-2, hsa-mir-4258, hsa-mir-6862-2, hsa-mir-4434, hsa-mir-6504,
hsa-mir-5687, hsa-mir-5089, hsa-mir-626, hsa-mir-4639, hsa-mir-6885, hsa-mir-3162, hsa-mir-640, hsa-mir-6804, hsa-mir-3618, hsa-mir-6749, hsa-mir-6741, hsa-mir-636, hsa-mir-4677, hsa-mir-4750, hsa-mir-19a, hsa-mir-8077, hsa-mir-6861, hsa-mir-3193, hsa-mir-484, hsa-mir-4423, hsa-mir-4448, hsa-mir-8086, hsa-mir-4664, hsa-mir-6748, hsa-mir-18a,
hsa-mir-6847, hsa-mir-106b, hsa-mir-103a-2, hsa-mir-544b, hsa-mir-3657, hsa-mir-6511b-2, hsa-mir-4666a, hsa-mir-3165, hsa-mir-148b, hsa-mir-4498, hsa-mir-6785, hsa-mir-6734, hsa-mir-7706, hsa-mir-4691, hsa-mir-7976, hsa-mir-548al, hsa-mir-7108, hsa-mir-583, hsa-mir-4755, hsa-mir-6859-3, hsa-mir-4312, hsa-mir-624, hsa-mir-3133, hsa-mir-7856, hsa-mir-638,
hsa-mir-6752, hsa-mir-4644, hsa-mir-548k, hsa-mir-586, hsa-mir-6732, hsa-mir-3680-1, hsa-mir-6799, hsa-mir-6854, hsa-mir-1322, hsa-mir-3138, hsa-mir-6511a-1, hsa-mir-4738, hsa-mir-296, hsa-mir-4745, hsa-mir-6742, hsa-mir-6751, hsa-mir-6762, hsa-mir-4721, hsa-mir-6764, hsa-mir-4749, hsa-mir-3655, hsa-mir-3137, hsa-mir-1290, hsa-mir-4452, hsa-mir-6511b-1,
hsa-mir-93, hsa-mir-4504, hsa-mir-4695, hsa-mir-1178, hsa-mir-1181, hsa-mir-1236, hsa-mir-6850, hsa-mir-7161, hsa-mir-877, hsa-mir-550a-1, hsa-mir-6856, hsa-mir-3941, hsa-mir-1292, hsa-mir-4646, hsa-mir-491, hsa-mir-579, hsa-mir-3199-2, hsa-mir-5090, hsa-mir-6079, hsa-mir-6849, hsa-mir-7150, hsa-mir-2110, hsa-mir-1307, hsa-mir-922, hsa-mir-6501,
hsa-mir-32, hsa-mir-1539, hsa-mir-3939, hsa-mir-4467, hsa-mir-6825, hsa-mir-3909, hsa-mir-4744, hsa-mir-4748, hsa-mir-5582, hsa-mir-6834, hsa-mir-3140, hsa-mir-613, hsa-mir-4449, hsa-mir-6790, hsa-mir-4657, hsa-mir-17, hsa-mir-600, hsa-mir-6852, hsa-mir-5587, hsa-mir-4453, hsa-mir-548l, hsa-mir-6821, hsa-mir-4729, hsa-mir-6793, hsa-mir-6770-1,
hsa-mir-3179-4, hsa-mir-7855, hsa-mir-3917, hsa-mir-3192, hsa-mir-4648, hsa-mir-486-1, hsa-mir-676, hsa-mir-1183, hsa-mir-6884, hsa-mir-4470, hsa-mir-4786, hsa-mir-4315-2, hsa-mir-939, hsa-mir-616, hsa-mir-6767, hsa-mir-664b, hsa-mir-6755, hsa-mir-140, hsa-mir-635, hsa-mir-4782, hsa-mir-6801, hsa-mir-6851, hsa-mir-641, hsa-mir-6776, hsa-mir-5000,
hsa-mir-5690, hsa-mir-6824, hsa-mir-6838, hsa-mir-8064, hsa-mir-4517, hsa-mir-6761, hsa-mir-4473, hsa-mir-4781, hsa-mir-320a, hsa-mir-301a, hsa-mir-95, hsa-mir-3181, hsa-mir-3926-1, hsa-mir-4690, hsa-mir-1248, hsa-mir-3122, hsa-mir-6802, hsa-mir-6783, hsa-mir-548at, hsa-mir-30a, hsa-mir-658, hsa-mir-4651, hsa-mir-1294, hsa-mir-4663, hsa-mir-1913,
hsa-mir-33a, hsa-mir-5189, hsa-mir-6770-3, hsa-mir-1281, hsa-mir-345, hsa-mir-3654, hsa-mir-5091, hsa-mir-128-1, hsa-mir-4459, hsa-mir-6746, hsa-mir-181a-2, hsa-mir-6889, hsa-mir-571, hsa-mir-320e, hsa-mir-648, hsa-mir-2278, hsa-mir-548bb, hsa-mir-324, hsa-mir-597, hsa-mir-320b-2, hsa-mir-4685, hsa-mir-6855, hsa-mir-3940, hsa-mir-6514, hsa-mir-4730,
hsa-mir-647, hsa-mir-3153, hsa-mir-6853, hsa-mir-1909, hsa-mir-6839, hsa-mir-7-1, hsa-mir-6780b, hsa-mir-182, hsa-mir-1238, hsa-mir-562, hsa-mir-548d-1, hsa-mir-941-1, hsa-mir-7107, hsa-mir-185, hsa-mir-301b, hsa-mir-96, hsa-mir-942, hsa-mir-1289-1, hsa-mir-4774, hsa-mir-2467, hsa-mir-619, hsa-let-7a-1, hsa-mir-4458, hsa-mir-2355, hsa-mir-4482,
hsa-mir-6729, hsa-mir-5094, hsa-mir-378d-2, hsa-mir-6512, hsa-mir-6506, hsa-mir-937, hsa-mir-5009, hsa-mir-4653, hsa-mir-1537, hsa-mir-92a-1, hsa-mir-5706, hsa-mir-8072, hsa-mir-591, hsa-mir-210, hsa-mir-151a, hsa-mir-6763, hsa-mir-611, hsa-mir-7114, hsa-mir-6805, hsa-mir-1255a, hsa-mir-7854, hsa-mir-3125, hsa-mir-601, hsa-mir-4680, hsa-mir-6836,
hsa-mir-20a, hsa-mir-4315-1, hsa-mir-4511, hsa-mir-4659a, hsa-mir-6823, hsa-mir-590, hsa-mir-6873, hsa-mir-101-2, hsa-mir-5001, hsa-mir-5088, hsa-mir-1276, hsa-mir-3176, hsa-mir-3912, hsa-mir-6759, hsa-mir-4766, hsa-mir-4764, hsa-mir-6891, hsa-mir-3163, hsa-mir-3656, hsa-mir-6723, hsa-mir-7111, hsa-mir-130b, hsa-mir-6803, hsa-mir-7106, hsa-mir-6133,
hsa-mir-1285-1, hsa-mir-769, hsa-mir-555, hsa-mir-1306, hsa-mir-548f-3, hsa-mir-4485, hsa-mir-26a-2, hsa-mir-6832, hsa-mir-593, hsa-mir-3620, hsa-mir-630, hsa-mir-3651, hsa-mir-19b-1, hsa-let-7f-1, hsa-mir-3150a, hsa-mir-6768, hsa-mir-4753, hsa-mir-6721, hsa-mir-5187, hsa-mir-3652, hsa-mir-1908, hsa-mir-6812, hsa-mir-580, hsa-mir-1914, hsa-mir-2277,
hsa-mir-6848, hsa-mir-6509, hsa-mir-548o-2, hsa-mir-30b, hsa-mir-4743, hsa-mir-941-5, hsa-mir-664a, hsa-mir-6766, hsa-mir-6816, hsa-mir-25, hsa-mir-6125, hsa-mir-6878, hsa-mir-3916, hsa-mir-6124, hsa-mir-6737, hsa-mir-4474, hsa-mir-4326, hsa-mir-2909, hsa-mir-1291, hsa-mir-7113, hsa-mir-4263, hsa-mir-8066, hsa-mir-941-4, hsa-mir-22, hsa-mir-6774,
hsa-mir-4765, hsa-mir-6831, hsa-mir-6869, hsa-mir-581, hsa-mir-6719, hsa-mir-4727, hsa-mir-6786, hsa-mir-609, hsa-mir-6807, hsa-mir-643, hsa-mir-3615, hsa-mir-6747, hsa-mir-4796, hsa-mir-30d, hsa-mir-5010, hsa-mir-6877, hsa-mir-644a, hsa-mir-3607, hsa-mir-3662, hsa-mir-6883, hsa-mir-6739, hsa-mir-6508, hsa-mir-3158-1, hsa-mir-629, hsa-mir-1244-1,
hsa-mir-628, hsa-mir-3659, hsa-mir-6798, hsa-mir-3198-2, hsa-mir-6084, hsa-mir-425, hsa-mir-6743, hsa-let-7d, hsa-mir-940, hsa-mir-298, hsa-mir-4723, hsa-mir-6778, hsa-mir-623, hsa-mir-454, hsa-mir-5688, hsa-mir-3064, hsa-mir-637, hsa-mir-6791, hsa-mir-6750, hsa-mir-181b-2, hsa-mir-4642, hsa-mir-548aw, hsa-mir-4676, hsa-mir-6806, hsa-mir-7109,
hsa-mir-148a, hsa-mir-103a-1, hsa-mir-6727, hsa-mir-6515, hsa-mir-6819, hsa-mir-1273d, hsa-mir-6780a, hsa-mir-4440, hsa-mir-558, hsa-mir-941-2, hsa-mir-4777, hsa-mir-548e, hsa-mir-3173, hsa-mir-3611, hsa-mir-3677, hsa-mir-7110, hsa-mir-4709

Transcription factor: NFYA (nuclear transcription factor Y subunit alpha)
